# miR-431-5p

Organism: Mus musculus
Source: TargetScan Mouse
Method: predicted from conserved seed matches in 3' UTRs; 8mer sites are usually the strongest, then 7mer-m8 and 7mer-A1

Predicted targets whose best site is 7mer-1a (26):
Vps13d Mtcl3 Pcgf3 Nup35 Ttc39a Uba3 Slx4ip Thrb Arrdc3 Taf1d Plxdc2 Ccser2 Tbpl1 Fgfr2 Orai3 Grin2a Sin3a Abhd17c Pigv Ppp2r3a Mycbp2 Ccdc88a Derl1 Nucleolin Eya4
B4galt4

Predicted targets whose best site is 7mer-m8 (40):
Alg9, Alx4, Ccdc71l, Celf2, Chst2, CK137956, Cltc, Col12a1, Cpeb1, D630045J12Rik, Dcun1d1, Fbxo32, Fga, Fgf14, Fgf4, Foxp4, Gnaq, Hcn1, Il22ra1, Kcnj2, Kdm5a, Kif2a, Lpp, Msi2, N4bp1,
Neto1, Nol4l, Oprl1, Pcyt1a, Prdm11, Ptprf, Rasl10b, Ripor2, Slc25a48, Stx5a, Tcf7l1, Tmem200b, Zbtb42, Zeb1, Zfp467

Predicted targets whose best site is 8mer (92):
Nrcam, Mdga2, Fbxo27, Siae, Klf17, Scgb2a2, Josd1, Irs2, H2-Q7, Trim39, Aak1, Minar1, Slc25a44, Glis2, Dclre1b, Top2b, Cfdp1, Gadd45g, Wdr55, Dcaf5, Cyb5rl, Gcnt2, Rab5b, Lamc2, Myo9a,
Ankrd52, Gcgr, Ago1, Socs6, Dlx3, Lrrc8a, Vps33a, Nipal3, Hycc2, Ginm1, Arl13b, Atp1b4, Clec16a, Cep170, Krt23, Lhx8, Zbed3, Rtn4rl1, Camta1, Zfp280c, Lrrc30, Epb41l1, Slc4a7, Vps50, Pisd,
Pitpna, Limch1, Otud5, Synm, Meis1, Rbpms, Plxna2, St3gal6, Nr3c2, Opn3, Selenot, Cd34, Cux1, Hpd, Miga1, Ano5, Pgf, Ank, Smurf1, Krtap7-1, Ralgapb, Fgf6, Cep135, Nrxn3, Gm20671,
Zfp644, Stt3b, Syngr3, Epx, Daam1, Tcerg1, Chodl, 1110002E22Rik, Kl, Smad4, Tmem231, Egfr, Slc39a5, Aagab, Hipk3, Slc1a1, Ube2d1
